IFNA8 (Homo sapiens): relations recorded in curated interaction databases

IFNA8 interacts with ADAMTS1 (BioGRID) [PMID 26186194]; APOE (IntAct/BioGRID) [PMID 28514442]; APP (BioGRID) [PMID 21832049]; ATOH1 (IntAct) [PMID 33179750]; CMTR1 (BioGRID) [PMID 33961781]; EBF3 (IntAct) [PMID 33179750]; FOXH1 (IntAct) [PMID 33179750]; GPR152 (IntAct/BioGRID) [PMID 32296183]; GRHL3 (IntAct) [PMID 33179750]; HNF4A (IntAct) [PMID 33179750]; IFIT1 (IntAct/BioGRID) [PMID 26186194, 28514442, 33961781]; IFIT3 (IntAct/BioGRID) [PMID 26186194, 28514442, 33961781]; IFNA1 (IntAct/BioGRID) [PMID 26186194, 28514442, 33961781]; IFNA13 (IntAct/BioGRID) [PMID 26186194, 28514442, 33961781]; IFNA4 (IntAct/BioGRID) [PMID 28514442, 33961781]; IFNAR1 (DIP) [PMID 7592797]; IFNAR2 (DIP/HPRD) [PMID 8969169, 10395669]; ISG15 (IntAct/BioGRID) [PMID 26186194, 28514442, 33961781]; MYF6 (IntAct) [PMID 33179750]; NAP1L5 (BioGRID) [PMID 33961781]; NR1H4 (IntAct) [PMID 33179750]; NR2C2 (IntAct) [PMID 33179750]; NR2F1 (IntAct) [PMID 33179750]; NR2F2 (IntAct) [PMID 33179750]; NR2F6 (IntAct) [PMID 33179750].
IFNA8 interacts with OMA1 (IntAct/BioGRID) [PMID 26186194, 28514442, 33961781]; PBX4 (IntAct) [PMID 33179750]; POU6F1 (IntAct) [PMID 33179750]; RFX4 (IntAct) [PMID 33179750]; RORA (IntAct) [PMID 33179750]; RXRA (IntAct) [PMID 33179750]; RXRG (IntAct) [PMID 33179750]; SMAD4 (IntAct) [PMID 33179750]; SOX14 (IntAct) [PMID 33179750]; TCF4 (IntAct) [PMID 33179750]; UBR3 (IntAct/BioGRID) [PMID 26186194, 28514442, 33961781]; ZNF710 (IntAct) [PMID 33179750].
IFNA8 is in a complex with IFNAR1 (IntAct) [PMID 12040185, 14681455, 15561601, 23046138, 30936491]; IFNAR2 (IntAct) [PMID 12040185, 14681455, 15561601, 23046138, 30936491]; JAK1 (IntAct) [PMID 12040185, 14681455, 15561601, 23046138, 30936491]; TYK2 (IntAct) [PMID 12040185, 14681455, 15561601, 23046138, 30936491].